Organism: Homo sapiens
Source: Enrichr library Rummagene transcription factors
Set type: gene sets mined from supplementary tables of open-access papers
Resource: https://rummagene.com/

Genes (85):
- ADH1A (alcohol dehydrogenase 1A (class I), alpha polypeptide)
- ADH1B (alcohol dehydrogenase 1B (class I), beta polypeptide)
- ADH1C (alcohol dehydrogenase 1C (class I), gamma polypeptide)
- AGPS (alkylglycerone phosphate synthase)
- ALKBH8 (alkB homolog 8, tRNA methyltransferase)
- ANAPC5 (anaphase promoting complex subunit 5)
- AP4S1 (adaptor related protein complex 4 subunit sigma 1)
- ARHGAP31 (Rho GTPase activating protein 31)
- ATP1B3 (ATPase Na+/K+ transporting subunit beta 3)
- ATP6V1G3 (ATPase H+ transporting V1 subunit G3)
- CACNA1D (calcium voltage-gated channel subunit alpha1 D)
- CDH4 (cadherin 4)
- CEP120 (centrosomal protein 120)
- CEP97 (centrosomal protein 97)
- CHDH (choline dehydrogenase)
- DEPTOR (DEP domain containing MTOR interacting protein)
- DOCK4 (dedicator of cytokinesis 4)
- DUSP1 (dual specificity phosphatase 1)
- EEF1E1 (eukaryotic translation elongation factor 1 epsilon 1)
- EIF4E (eukaryotic translation initiation factor 4E)
- ENPP2 (ectonucleotide pyrophosphatase/phosphodiesterase 2)
- EPS8L2 (EPS8 signaling adaptor L2)
- EXO1 (exonuclease 1)
- FAM13B (family with sequence similarity 13 member B)
- FBXL19 (F-box and leucine rich repeat protein 19)
- FOXS1 (forkhead box S1)
- GATA5 (GATA binding protein 5)
- GEM (GTP binding protein overexpressed in skeletal muscle)
- GTF3C1 (general transcription factor IIIC subunit 1)
- HAUS3 (HAUS augmin like complex subunit 3)
- HDAC7 (histone deacetylase 7)
- HEATR5A (HEAT repeat containing 5A)
- HHIPL1 (HHIP like 1)
- HSPA4 (heat shock protein family A (Hsp70) member 4)
- HTRA3 (HtrA serine peptidase 3)
- IGF2BP2 (insulin like growth factor 2 mRNA binding protein 2)
- LAMA5 (laminin subunit alpha 5)
- LDAH (lipid droplet associated hydrolase)
- LTBP4 (latent transforming growth factor beta binding protein 4)
- MCL1 (MCL1 apoptosis regulator, BCL2 family member)
- MMP14 (matrix metallopeptidase 14)
- MYLK2 (myosin light chain kinase 2)
- MYO1C (myosin IC)
- NEK7 (NIMA related kinase 7)
- NHERF2 (NHERF family PDZ scaffold protein 2)
- NOS3 (nitric oxide synthase 3)
- NOX4 (NADPH oxidase 4)
- NPHS2 (NPHS2 stomatin family member, podocin)
- NPPA (natriuretic peptide A)
- NR3C2 (nuclear receptor subfamily 3 group C member 2)
- OPLAH (5-oxoprolinase, ATP-hydrolysing)
- PDE3A (phosphodiesterase 3A)
- PDE3B (phosphodiesterase 3B)
- PHC3 (polyhomeotic homolog 3)
- PLCB3 (phospholipase C beta 3)
- PLCE1 (phospholipase C epsilon 1)
- PLEC (plectin)
- PLXDC2 (plexin domain containing 2)
- PPTC7 (protein phosphatase targeting COQ7)
- RAB3D (RAB3D, member RAS oncogene family)
- RAPGEF3 (Rap guanine nucleotide exchange factor 3)
- RILPL1 (Rab interacting lysosomal protein like 1)
- SCAF1 (SR-related CTD associated factor 1)
- SCMH1 (Scm polycomb group protein homolog 1)
- SHARPIN (SHANK associated RH domain interactor)
- SLC25A20 (solute carrier family 25 member 20)
- SLC29A1 (solute carrier family 29 member 1 (Augustine blood group))
- SLC39A8 (solute carrier family 39 member 8)
- SLC7A2 (solute carrier family 7 member 2)
- SLC9A9 (solute carrier family 9 member A9)
- SOS2 (SOS Ras/Rho guanine nucleotide exchange factor 2)
- STK36 (serine/threonine kinase 36)
- STX4 (syntaxin 4)
- SUGCT (succinyl-CoA:glutarate-CoA transferase)
- TAF4 (TATA-box binding protein associated factor 4)
- TANC2 (tetratricopeptide repeat, ankyrin repeat and coiled-coil containing 2)
- TBX5 (T-box transcription factor 5)
- TMC3 (transmembrane channel like 3)
- TRAFD1 (TRAF-type zinc finger domain containing 1)
- TSPAN5 (tetraspanin 5)
- UBL3 (ubiquitin like 3)
- ZBTB10 (zinc finger and BTB domain containing 10)
- ZFAT (zinc finger and AT-hook domain containing)
- ZFHX3 (zinc finger homeobox 3)
- ZNF142 (zinc finger protein 142)

Gene set: PMC7610439-EMS118016-supplement-Supplementary Tables.xlsx-ST12-Unnamed 1 KLF6
Study: PMC7610439
